Phenotype: Erlenmeyer flask deformity of the femurs
Species: Homo sapiens
Database: Human Phenotype Ontology gene annotations
Description: Flaring of distal femur.
Identifier: HP:0004975
Synonyms: Erlenmeyer flask deformity of distal femur; Erlenmeyer flask femora; Erlenmeyer flask shaped thighbone
Parent terms: is a Abnormal femur morphology

Genes with this phenotype in their diseases (11):
- ABCC9 (ATP binding cassette subfamily C member 9): hypertrichotic osteochondrodysplasia Cantu type (OMIM:239850)
- ANKH (ANKH inorganic pyrophosphate transport regulator): craniometaphyseal dysplasia, autosomal dominant (OMIM:123000)
- CLCN7 (Cl-/H+ antiporter 7): Intermediate osteopetrosis (ORPHA:210110, frequent)
- CSF1R (colony stimulating factor 1 receptor): brain abnormalities, neurodegeneration, and dysosteosclerosis (OMIM:618476, 1/4)
- FLNA (filamin A): Melnick-Needles syndrome (OMIM:309350, 2/2)
- GBA1 (glucosylceramidase beta 1): Gaucher disease type I (OMIM:230800); Gaucher disease type 1 (ORPHA:77259, occasional)
- PLEKHM1 (pleckstrin homology and RUN domain containing M1): autosomal recessive osteopetrosis 6 (OMIM:611497); Intermediate osteopetrosis (ORPHA:210110, frequent)
- PSAP (prosaposin): Gaucher disease due to saposin C deficiency (OMIM:610539, 1/2)
- SCARB2 (scavenger receptor class B member 2): Gaucher disease type 1 (ORPHA:77259, occasional)
- SFRP4 (secreted frizzled related protein 4): Pyle disease (ORPHA:3005, very frequent)
- TCIRG1 (T cell immune regulator 1, ATPase H+ transporting V0 subunit a3): Intermediate osteopetrosis (ORPHA:210110, frequent)
